Organism: Homo sapiens
Source: DGIdb

Targets (16):
- ALDH1A1 (aldehyde dehydrogenase 1 family member A1): DTC
- AR (androgen receptor): DTC
- CYP2C9 (cytochrome P450 family 2 subfamily C member 9): DTC
- EHMT2 (euchromatic histone lysine methyltransferase 2): DTC
- GMNN (geminin DNA replication inhibitor): DTC
- GSTA1 (glutathione S-transferase alpha 1): NCI
- GSTP1 (glutathione S-transferase pi 1): NCI
- IDH1 (isocitrate dehydrogenase (NADP(+)) 1): DTC
- MGMT (O-6-methylguanine-DNA methyltransferase): NCI
- NFE2L2 (NFE2 like bZIP transcription factor 2): DTC
- NQO1 (NAD(P)H quinone dehydrogenase 1): NCI
- POLH (DNA polymerase eta): DTC
- POLI (DNA polymerase iota): DTC
- RORC (RAR related orphan receptor C): DTC
- SLC12A1 (solute carrier family 12 member 1): inhibitor; ChEMBL, TEND, TTD, TdgClinicalTrial
- VDR (vitamin D receptor): DTC

Compound: ETHACRYNIC ACID
